Gene set: insl3
Species: Homo sapiens
Database: Harmonizome dataset GeneRIF Biological Term Annotations
Description: insulin-like 3 (Leydig cell). This gene encodes a member of the insulin-like hormone superfamily. The encoded protein is mainly produced in gonadal tissues. Studies of the mouse counterpart suggest that this gene may be involved in the development of urogenital tract and female fertility. This protein may also act as a hormone to regulate growth and differentiation of gubernaculum, and thus mediating intra-abdominal testicular descent. Mutations in this gene may lead to cryptorchidism. Alternate splicing results in multiple transcript variants. [provided by RefSeq, May 2012] (NCBI Entrez Gene Database, 3640)
Set type: biological term
Association: gene-biological term associations from literature-supported statements describing functions of genes
Measurement: association by literature curation

Genes (6):
RXFP2, DLK1, RXFP1, NR4A1, INSL3, AMH
